# collagen type XVIII trimer

Organism: Rattus norvegicus
Source: Gene Ontology annotations
Aspect: cellular component
Evidence codes: IEA electronic annotation; TAS traceable author statement

A collagen homotrimer of alpha1(XVIII) chains.

Genes annotated directly (1):
- Col18a1 (collagen type XVIII alpha 1 chain): part of, TAS PMID:11592600; IEA

Identifier: GO:0030938
Parent terms: is a multiplexin collagen trimer
